Organism: Homo sapiens
Source: Gene Ontology annotations
Aspect: molecular function
Evidence codes: IDA direct assay; IEA electronic annotation; IMP mutant phenotype; ISS sequence or structural similarity; TAS traceable author statement

Genes annotated directly (5):
- SLC1A1 (solute carrier family 1 member 1): enables, IDA PMID:26690923; IDA PMID:8857541; TAS
- SLC1A2 (solute carrier family 1 member 2): enables, IDA PMID:26690923; TAS; IEA
- SLC1A3 (solute carrier family 1 member 3): enables, IDA PMID:26690923; IMP PMID:28032905; IMP PMID:8123008; TAS; 1 more
- SLC1A6 (solute carrier family 1 member 6): enables, TAS; ISS
- SLC1A7 (solute carrier family 1 member 7): enables, TAS

GO term: high-affinity L-glutamate transmembrane transporter activity
Enables the transfer of glutamate from one side of a membrane to the other. In high-affinity transport the transporter is able to bind the solute even if it is only present at very low concentrations.
Identifier: GO:0005314
Parent terms: is a L-glutamate transmembrane transporter activity; is a glutamate:sodium symporter activity
